PAS complex
Bos taurus, Gene Ontology annotations

A phosphatidylinositol kinase complex that contains a phosphatidylinositol-3-phosphate 5-kinase subunit (Fab1p in yeast; PIKFYVE in mammals), a kinase activator, and a phosphatase, and may also contain additional proteins; it is involved in regulating the synthesis and turnover of phosphatidylinositol 3,5-bisphosphate. In mammals the complex is composed of PIKFYVE, FIG4 and VAC14. In yeast it is composed of Atg18p, Fig4p, Fab1p, Vac14p and Vac7p.

Identifier: GO:0070772
Parent terms: is a transferase complex, transferring phosphorus-containing groups; is a membrane protein complex; part of vacuolar membrane
Aspect: cellular component
Evidence codes: IBA biological aspect of ancestor; IEA electronic annotation

Genes annotated directly (3):
- FIG4 (FIG4 phosphoinositide 5-phosphatase): part of, IEA
- VAC14 (VAC14 component of PIKFYVE complex): part of, IEA; IBA
- PIKFYVE (phosphoinositide kinase, FYVE-type zinc finger containing): part of, IEA
